Organism: Rattus norvegicus
Source: Rat Genome Database disease ontology annotations
Evidence codes: ISO sequence orthology; ISS sequence or structural similarity

Genes annotated directly (7):
- Bsnd (barttin CLCNK type accessory subunit beta): ISO from ClinVar PMID:11687798; ISO PMID:11687798
- Casr (calcium-sensing receptor): ISO from ClinVar
- Clcnkb (chloride voltage-gated channel Kb): ISO from CTD PMID:10561751; ISO from ClinVar PMID:10831588; ISS from MouseDO
- Kcnj1 (potassium inwardly-rectifying channel, subfamily J, member 1): ISO from CTD PMID:10561751; ISO from ClinVar PMID:10611379
- Ren (renin): ISO from CTD PMID:15976003
- Slc12a1 (solute carrier family 12 member 1): ISO from CTD PMID:10561751; ISO from ClinVar PMID:16199547; ISO PMID:8640224
- Slc12a3 (solute carrier family 12 member 3): ISO from ClinVar PMID:16199547

Further genes annotated to more specific terms (2):
- Clcnka (chloride voltage-gated channel Ka)
- Maged2 (MAGE family member D2)

Disease: Bartter disease
A group of disorders caused by defective salt reabsorption in the ascending LOOP OF HENLE. It is characterized by severe salt-wasting, HYPOKALEMIA; HYPERCALCIURIA; metabolic ALKALOSIS, and hyper-reninemic HYPERALDOSTERONISM without HYPERTENSION. There are several subtypes including ones due to mutations in the renal specific SODIUM-POTASSIUM-CHLORIDE SYMPORTERS.
Identifier: DOID:445
Synonyms: aldosteronism with hyperplasia of the adrenal cortex; Bartter's Disease; Bartter's syndrome; Bartters Disease; Bartters syndrome; Bartter syndrome
Parent terms: is a monogenic disease; is a syndrome; is a primary hyperaldosteronism; is a renal tubular transport disease
Child terms with annotated genes: Bartter disease type 1 (1); Bartter disease type 2 (1); Bartter disease type 3 (2); Bartter disease type 4A (1); Bartter disease type 4b (3); Bartter disease type 5 (1); Autosomal Dominant Hypocalcemia, with Bartter Syndrome (1)
